Organism: Mus musculus (genes given as human orthologs)
Source: Harmonizome dataset JASPAR Predicted Mouse Transcription Factor Targets 2025
Set type: transcription factor
Association: target gene-transcription factor associations predicted using known transcription factor binding site motifs
Measurement: association by computational motif search

Genes (1987):
SYCP3, VN1R5, PRAMEF7, SPIN2B, PRL, OR4C15, OR5P2, DEFA6, OR5B3, OR4A16, ZNF34, SSX4B, ALYREF, OR8K3, MSANTD5, CLDN34, OR8G5, OR2AG2, MRGPRX1, SPOP, H2AL3, MAGEA10, OR14C36, OR8H3, SERPINB9,
HSD3B1, IFNA7, CYP3A5, TAS2R14, TAS2R10, CHIA, GBP6, OR14A2, CSTA, PCDHB5, KLRC1, CWC22, SULT2A1, SERPINB3, OR5H15, VN1R4, SLC22A9, OR7E24, FPR2, OR7A17, CES1, NLRP4, OR4X2, CCL21, SLCO1A2,
OR7G2, PRSS2, OR4B1, TRIM5, OR10AG1, MAGEB6, OR5K2, EIF1AY, GZMB, LY6S, IFIT3, TAS2R13, ZNF429, FBXW12, OR4C46, OR5D3, OR6C70, KLRB1, OR5K4, OR9I1, OR5AL1, KRTAP4-5, OR5AN1, BCL2A1, OR10A3,
RBMY1D, CD209, OR2Y1, POTEA, OR7G1, OR5T2, DNAH7, FAM9B, OR7D4, RETNLB, OR2T5, OR4C11, NAT8, TAAR8, CLEC4C, CERS1, SERPINA3, H4C15, PCDHB4, REG1B, OR5D18, OR6C1, KRTAP13-3, SELENBP1, SYSRN,
HAVCR1, C5, S100A9, OR10G9, MNDA, OR2AK2, CRISP3, KLK1, SPATA31F1, OR5K3, OR6C76, SLC60A2, OR10Q1, ZNF233, OR2AJ1, PCDHGA8, ZNF260, OR4D10, TRIM43B, NYX, OR4C45, PLSCR1, HESX1, ANKRD37, PZP,
EIF4A3, ACOT9, PCDHA9, SH2D1B, AADACL4, OR2K2, ZNF724, RSPH3, H2BC13, UBL4A, TMEM167A, DMTF1, VWA5A, DPEP2, OR52N2, OR4C16, PPP1R2B, BTG4, OR6B3, CELA1, TMEM45A, EPSTI1, PAM16, RPL37A, UXT,
DDX56, CFP, DNAJC11, ZNF189, MRPL50, PRORP, SRP54, OR52R1, LRRTM4, RPF2, ZNF212, TMEM168, PLPPR2, CLEC2D, SP8, MYCT1, CXCL10, OR5M11, PTPRU, SPINK9, OR2H1, ANTXRL, RDH16, LRRC19, BEX4,
OR10A2, KRTAP4-3, VSNL1, TRAPPC13, SHLD3, CYP4F12, OR56B1, OAS1, ATP6V1H, ENTPD4, UNC93A, CSF2RB, PTPRH, RBMS2, KPTN, RGS20, LRRTM3, MTRF1, CHGA, LOC107987479, OR10W1, RNF113A, OR5W2, SPATA19, KLF18,
ADAM20, NSUN5, FMO4, SENP2, OR4F17, ZDHHC1, SOAT1, MS4A8, STIMATE, NOSIP, OR52E6, ACAP1, SGCB, ARHGEF26, SAMD15, ZNF395, MRPL45, GTF2F2, MYCBP, ELOF1, LRTM3, HIF1A, OR2A1, GIMAP6, CDC14A,
DNAAF11, MMP1, TMEM213, ZNG1F, GSDMA, OR4K15, FAIM, HBQ1, CTAG1B, APOD, PCDHA4, SPMIP2, TES, FXYD4, CCNC, PPEF2, CBY2, H2BC4, TOX4, RNASE3, ECHDC3, MIX23, TRIM26, HMGXB4, CCDC14,
FAM53C, KARS1, OR8B12, ZNF561, CXCR1, OR52I1, NT5M, OR8G3, ITGB6, SPAG5, NHLH2, TNFSF14, ERMARD, IGIP, SLC1A3, FBXO43, OR5AC2, CETN2, NSDHL, SNRNP27, BCL11B, AWAT1, SETBP1, BAZ2B, MARCHF7,
BGLAP, TET3, PXT1, CYCS, MRNIP, OR4F29, NRN1L, RPL36AL, PLEK2, SPATA6L, ERGIC3, PRP4K, OR52B2, GPX2, DNAJC5, CD200R1, OR2T7, SPAM1, DCAF11, ODAM, KCNJ13, GLIPR1L1, CFAP157, PPID, MRPS34,
PGGHG, IGSF11, MIER3, JPT2, WDCP, PGK1, LPAR6, AGA, COX16, PHTF1, ST20-MTHFS, GAL3ST3, RPL15, FBXL12, UQCRH, CNGA1, PGM1, DHX32, OR8K5, IFIT1B, OR5T3, DTD1, ARPC1B, APOL3, C1QTNF1,
ANG, LEAP2, GLYATL3, TBC1D31, ALPK3, OR56A3, VTA1, UGT2A3, OR9G9, OR5M9, OR10Z1, AKR1B10, OR2A14, QRFPR, SPNS1, GNPDA2, MMUT, TRIM61, MTFMT, PSME2, TMEM255B, CYTIP, CYP4F8, RNF180, CABS1,
OR8D1, CLINT1, DNAJA1, DMAP1, B4GALT7, SERPINB6, RCC1, LYPD3, TPP2, GCG, TLDC2, MGP, CENPQ, AGTR1, HAO1, TRIML2, CDH17, GJA10, AP4S1, CAVIN2, CD300LF, RAET1E, IRGM, POU2AF2, IL11RA,
COPS3, OTOGL, DDX19A, PSMD1, TMEM35B, NXT1, SHB, TNFRSF10D, RBM48, FMO1, SPINT4, XIAP, KCNJ1, HDAC8, TNIP3, ANO1, MIER1, TAMM41, CETN1, SFT2D1, LCE5A, CREB3L4, FRMD4A, MRPL9, CALHM5,
EPHX4, CWC25, CD80, BNIP3, ARSI, ECI2, XDH, PARD3, RORA, CDK19, SLC35H1, PXMP2, CCT6A, PSPH, TFAP2B, DTWD1, FAM227B, PRRG2, SCO2, ATG12, AFM, CNOT7, RMDN2, MGAT4C, LAPTM4A,
STK33, OR9H1, GPHN, TMEM106B, NUCKS1, GGA2, PARPBP, NUP37, SEL1L2, NRSN1, CLEC12B, KIF20B, IL38, TRMT9B, GCM1, RAB2B, ADAR, UBAP1L, OR51F1, LPO, RUNX2, PNKD, TDO2, PLPBP, RAD54B,
BMX, GALP, ZNF551, OR6C65, NCOR1, PIGL, TMEM115, SLC13A3, ADCY8, MRPS10, PPP1R2C, TERF2IP, CDH15, HNF1A, SLC15A5, RMND1, RGS1, TMCO2, ATAD1, SEPTIN14, CALHM4, CALCRL, DDR2, POLN, HAUS3,
FDFT1, MED23, ATG10, OGT, CAPZA2, PIBF1, OR4E2, ACBD7, IL18, GOLGA3, MS4A12, HDHD3, ZW10, TCHH, EFCAB7, SRPK2, GPATCH2L, OR51I2, PHF11, FBXO47, CRISPLD1, SPDYE21, CES2, TAFA2, SLC4A10,
UBFD1, RNASE6, TTI1, CSTB, DYNLT2, OMD, NTRK3, PLN, GPR18, GZMK, PKD2L2, NECAP1, RLIM, MUTYH, ZNF213, HAT1, RCCD1, SEC16B, PHACTR1, TNRC6A, RPS6, SFT2D3, ISOC2, FGL2, IL2,
HBA2, AVL9, WDR20, COX17, DUSP28, SLC17A8, RGS21, MOGAT2, TSPAN32, MYLK4, OR2D2, VTN, POT1, TAF7L, VPS26C, ELAVL2, SLC24A4, OR4A47, OR13D1, SLFN12L, MMP14, ABCB11, EPS8, GLRA3, TRIM7,
KRTAP10-11, FPGT-TNNI3K, TCP11L2, CARNMT1, TAS2R7, CHORDC1, IFNE, COX8C, CRISP2, PCDHA13, GBP4, EXOSC1, PRKCI, PCDHGB1, IFT74, DBX2, ADGB, ADPRM, IKZF3, GPAM, PTGER3, PRSS37, NLRP2, ZCCHC7, EIF3F,
SERPINA9, NPRL3, A4GNT, PTPRD, GPR107, GARIN3, ZNF24, IP6K1, OPHN1, NDUFAF5, ESF1, ITM2A, GPR141, RRAGB, PPIL3, PRRX1, ACOT1, DAND5, MEDAG, ANKRD29, COL5A3, OR4F6, KCNH8, DYNLT1, IL12RB2,
SLC25A44, CHCHD1, QTRT2, OR6K3, RPAP2, DSG1, LINC02268, PLS3, ZBTB33, CPSF7, CR2, SYNE2, TRIM6-TRIM34, SUMF2, FAM162A, UBE2G1, MTPAP, PSMB10, WHAMM, EVI2A, DCAF7, UBA2, AKAP13, SRPX2, LDHB,
DNAAF6, TUSC2, MRPS33, MED28, KRTAP3-3, LRRC41, CPVL, ACADS, KNSTRN, FOSL1, RAB38, ALPP, FAM107B, ANGPTL3, GJA5, APOA5, COPS8, NCAN, USO1, MMS19, GNG2, IL33R, POPDC1, DNAJC14, METTL16,
CAPZA3, MRPL41, GPC5, TM4SF4, FNDC7, PDHX, ST6GAL2, PTPRQ, DRC7, SPRY2, TRMU, RAB11FIP2, STK4, GLMN, TNK1, SMIM31, KDELR2, SARS2, ZNF121, FGF7, SCOC, CAPZA1, RPH3AL, OR2J2, SNAPC1,
FAM162B, GLCCI1, CCDC126, GPR22, MAGEB5, LDLR, USP2, AHCYL2, TMPRSS11A, CNOT6, SLC2A1, TTC27, OR9K2, NLRP9, CASK, RASGRP3, MMGT1, OR1J1, RPLP1, SNX13, B3GAT3, GFM2, NSA2, LGALS8, OR4K5,
CLEC10A, KCTD4, OR5V1, CLEC6A, MLIP, ERCC5, ELL2, FABP1, TRIM29, PLAC8, INSIG2, RBBP5, NAA25, CNTNAP2, OR51Q1, GPHB5, SLC25A14, HEPHL1, PFKM, FZD8, PEX7, HEXIM2, RAD54L, POMGNT1, ARL5B,
ATOH7, ALDOC, APOBEC4, TRIM52, B4GALNT2, NR2C2, OLR1, SMIM35, SLC22A13, KLHL38, B2M, TTC33, TRAF6, RAB37, PYCR2, ZCCHC2, OR4L1, SH2D6, KIAA0408, SCLY, KRTAP3-1, ABCA6, PLCH1, MAGIX, NCR1,
KAT7, MPHOSPH8, PAIP2B, MCMDC2, TVP23C-CDRT4, PLPP5, DDI1, ZNF35, CYP2J2, TRIM60, OR10A4, NTNG2, PAX5, TRMT10A, SERHL2, DPY30, XIRP2, TMEM139, CWF19L2, ARG2, RBM12B, TGFB1, NUPR1, ACOD1, MAGEL2,
ZNF845, MAOB, SPINK14, PROK1, PCDHB2, RAVER1, NRN1, HAGH, PCDHB15, VSIG2, SERPINB1, SERTM2, ZBTB32, CPNE2, MRPL37, ANKUB1, MYCBP2, ZNF639, ACSM3, DEFB118, PDSS2, LMO2, CHMP2A, PCED1B, CAPN3,
LIPM, GRK6, FBLIM1, CHMP7, ZNF652, MS4A6A, N4BP2L1, STX17, ATF6, TOLLIP, OR8A1, OTOG, KMO, SLC25A29, PARP1, TAAR5, NNT, SLC29A4, OR52N4, PPP4R3C, ANKRD22, OLFM4, FAM161B, NFE2L3, OR51B4,
OR4A15, TCP1, USH2A, MICA, KHDC1L, ALOX5AP, CNIH3, DCAF8L1, AQP4, FBXO22, MORF4L2, MAGEC3, SYCP2, SLC26A6, DDI2, OR2AP1, B3GNT5, UGT3A2, LURAP1L, ORMDL3, ALDH1A1, ADGRB1, MIB1, FABP6, SIRPB1,
CDK6, ARL2BP, OR56A4, OXA1L, CIMAP1C, CCDC186, STK25, TGM4, CCDC57, TBC1D2B, TMOD1, SYP, ZBTB8A, OR56B4, SLC11A2, OR8U3, ZC3H13, MAP3K2, BUD13, CRIP3, ITGAD, CCL8, FGFR1OP2, P2RY14, GPD2,
DND1, ASDURF, ZNF207, ZNF665, METTL22, COL27A1, OSTC, TCTN1, KLF9, ADAMTS8, OR6S1, MAD2L1BP, VPS72, DPH6, CTSK, RPS15A, PSD3, SLC25A2, TBC1D14, TMEM200C, RABIF, METAP2, GMIP, PLK4, IL27,
PKHD1, NDUFB7, THOC2, PAK4, RNASEK, TAF8, NAP1L4, IDI2, NT5C3A, PLET1, NDUFB5, KLKB1, TSPAN17, SNW1, FERRY3, MTMR6, XRN2, ARMC1, WDR25, OOSP2, FANCL, CYSTM1, FGFR1, ACRV1, PPIP5K1,
OVCH2, ZBTB11, PIK3C3, MAP1LC3A, KCTD18, MOB1B, EEF1G, OTUD6B, DNAJC5G, KDM4D, CWC15, COL17A1, RCAN1, ELOC, ATF7, CLEC14A, MAP6, KLHL41, DHX36, CLDN10, ACP3, PDIA2, HNMT, ECM2, MED12,
OR2I1, BHMT, ARHGEF18, DNAI4, DCPH1, CTSE, JRK, FSCN2, ADGRG4, SYT14, CA5B, ZFP82, CARHSP1, ABCB7, SMPDL3A, ARL6IP5, TRIM44, PEX12, IPMK, MBL2, WDR13, LGALS4, FBXO32, SH3D19, NPSR1,
FRMD6, PTH2R, TAF1A, GNAT3, QARS1, RGS9BP, CLCN4, ZFAND3, CCDC177, ADA, VEZT, FGD6, USP7, UBAP1, PDZD11, IHO1, TM4SF20, FARSA, KIF4A, MAT2A, FBXO27, IGF1, NEDD1, TBC1D12, CKS2,
PPP1R11, CENPF, PTCH2, RPE65, FANCC, UPF3B, MGARP, SULT1B1, KCNK10, ICE2, ZNF385B, CYB5A, SMIM9, CREM, IL9, MEF2D, TEX28, OR51L1, SRFBP1, BPHL, FGF23, UNC119, CALD1, RIT2, DCTN4,
PDRG1, MCCC2, FNDC9, RPS6KC1, AQP7, IL18BP, CD46, TBR1, DET1, SLC9A2, KCTD16, MAP3K19, GLIPR1L2, CDK2AP1, LSM10, IMPG1, HYDIN, HTR2B, PMPCB, TCEANC, ACTRT1, CCDC91, ERC2, TTF2, OR6C2,
HCFC1, PARS2, SLC9C1, PCDHGA12, TAS2R46, CCL19, WASF1, CDC40, AANAT, OR13C3, PRICKLE1, LRRN3, NARS1, EXOC3, KPRP, TAS2R42, NDC1, LRRC37A2, FJX1, URAD, PSMA7, CTRB1, ISM2, CD163, ZIK1,
HNRNPC, CYP11A1, VPS13B, SGCZ, C1GALT1, RFXANK, BORCS8, ATP23, GARIN2, FLAD1, CTNNBL1, FER, CFAP161, CCDC54, SON, FURIN, CLEC4D, DUSP5, SHLD1, EDIL3, DGKB, RSBN1, TRPC5OS, MTAP, RAG2,
ADAMTS3, FBF1, DIS3, FYB1, PDE8B, NUDT16L1, ALDH3A1, CCL23, TIMELESS, ANO5, OR51E1, FRMPD4, PIGG, MAPK1IP1L, GFRA3, ZNF750, OR11H6, SIRT1, UGCG, CFAP276, PCM1, DNAJC30, HOXA10, TOE1, RNF138,
SLC10A2, PPFIBP1, TLR3, MRPL17, PSMA6, HAND2, ZDHHC18, TEKT3, DNAJB13, KCNH6, SPACDR, CD84, PICK1, UBE2L5, PGAM5, MRGPRD, SAXO2, EFL1, CDK17, PIANP, PRPF3, PIK3C2G, SRD5A3, ATG4A, RBM47,
ESR2, ADAM28, DNAAF3, CPTP, SLC6A19, SLC25A23, PHEX, DNAJA3, VASN, LIPF, OTUD7A, PREPL, PCGF1, BLTP2, HAPLN1, EOMES, GJE1, CLTB, TMEM230, TP53, WRAP53, GXYLT1, NTN1, LYVE1, PLA2G4C,
ZNF780A, NLRP14, CACNA2D2, TFB2M, CNST, DENND4A, CDK4, ALDH8A1, TMX4, RANBP10, SVOPL, LGALS14, KCNA4, TENM2, AADAC, MGAM, TKTL2, RAB20, OR5M1, EDRF1, ARAP2, COPS2, CAPNS2, SLC16A11, SERPINI2,
TMEM39B, HTR1A, HERC6, TMEM217, IRAG2, ODF1, CCR9, NUP107, PEAR1, CSPG5, SAR1A, MPDU1, FRAT1, TMX3, PDE5A, ADGRD1, ACADVL, GPR33, LACTBL1, MORN5, NDUFA8, LY6E, SUZ12, HES2, DRG2,
TGM7, SERPINB11, ZFAND4, HES6, VDAC2, ARL14, CD164, LNP1, SFSWAP, MEPE, RMP64, HIF1AN, ARID5A, ABHD2, NIN, AADAT, HDAC4, SLC6A20, ANAPC4, SCN4A, SMCO1, HLA-DQB2, TBCEL, RTF2, ZNF274,
MYBPHL, MBNL2, SPATS2L, RHAG, PITRM1, ZSCAN26, COQ2, FRMD8, WSCD2, SLPI, SDHB, ARHGDIA, ATP2A3, DCAF4L2, OTUD5, ANKRD1, RHOG, MTF2, OR5P3, CTSC, IDO1, VPS41, KCNAB1, ZNF512, SEMA3A,
NECTIN3, M1AP, OR4E1, STYX, BRS3, SHOC1, RNF43, MAD2L1, PRDX5, TMED6, MMP25, APEH, UGT2A1, PNMA8C, RIPOR1, APLF, FAM90A19, LUZP2, POLK, PDZD2, CDS2, CXCR3, SEMA3E, SPATA31D4, DNAJC12,
OR8I2, SLC35B1, CCDC3, LGI3, TCL1B, DDB1, CNOT10, KLHL20, RIMBP2, CCL27, APCDD1, XRCC4, OR1N1, PRCC, AKAP14, PMP2, NAP1L2, OBP2B, TRDN, SLC45A1, AGBL3, ANKRD13C, POU3F3, CENPA, HELQ,
MRPS18C, TCAF1, CD3E, ADD3, GEMIN6, TICRR, BOLA3, ACP6, RPRD1B, MEGF10, CAGE1, RIOK1, ZNF740, TRPC6, SEC23A, CCDC134, FLACC1, G6PC1, MRPL4, BDH1, ATP2B4, ZNF582, TTC39A, B3GALT1, DHPS,
SCO1, OR4D2, EIF2AK1, LIMD1, ACAD10, GPX6, ACSM1, ANGPTL7, CDKAL1, MFAP1, ABCB1, SPMAP2L, SLC22A12, NUTM1, NLRP5, MED11, DEFB116, FBN1, ZFHX4, NDUFAB1, PRKCQ, PPP1R12A, PLSCR5, SLC38A11, ITGB3BP,
PNMA8A, DARS1, MTFP1, RCBTB2, ZNF217, TTLL1, ZDHHC15, ZNF22, TRAF3IP2, NID1, RAB24, ADH7, LIN9, OR11A1, DROSHA, B3GALT2, S100B, LTBP4, PCDHGA2, OR4K2, LOC112694756, KRT5, ARRDC4, OSCP1, MAPRE2,
COPA, RAD54L2, CAB39, DYNLT3, CBFA2T2, EIF2S1, TMEM273, FMOD, PEBP1, GBP2, OR5D16, TIGD2, RWDD3, DDX18, SH2B1, LIN28B, ADAMTS5, SLC33A2, LPAR4, L1CAM, MS4A2, BMP5, HUS1, CCL2, COMMD10,
BPIFB1, NLRP10, GPR12, MPP7, PCDH12, RNF14, SNAP23, MAP3K14, DCTN1, RNF19A, CYFIP1, ABO, AARS2, SIN3B, SLAMF8, BCAS1, POLR1B, BTAF1, TSPAN11, GPR171, DOCK2, UBE2D3, CLEC5A, CYP4F2, ZSCAN10,
AKR1E2, OR10H2, SMIM45, RIMS4, ULK3, H1-3, GNRHR, CCDC184, PPM1A, NTMT2, TMPRSS5, NLRP2B, ZMPSTE24, CCDC198, CYP20A1, SNCAIP, IL34, SF3B4, ASXL2, GSTK1, HSD3B7, ZNF672, SH3BP5L, CENPI, S100A8,
ASPA, MRGBP, SCPPPQ1, SIL1, ROBO2, BECN2, SPATA4, PSD4, POMT1, PMEL, MUC20, CD1D, NMBR, LGALSL, EPGN, MFN1, TPSB2, ADORA1, MAP3K5, SMC4, IFT80, TSPAN1, BPNT1, MMAB, OR5I1,
COMMD7, MICU2, ATM, MAGEB18, MRPS25, NOTCH2, PADI4, HSCB, CHEK2, DAGLB, FAABTP, MTM1, CDCA7L, FXYD3, THG1L, SULT1C3, RLIG1, SPSB2, PROS1, ELAPOR2, VPS39, ITGAM, ST7L, CLN8, PTCRA,
NDN, DPPA2, PBXIP1, SIPA1L3, RAPGEF2, P2RY12, HNRNPA1, OR52A5, SFTPB, GSTZ1, SAXO1, PDE6A, WASHC3, PEMT, COL4A5, NFATC2IP, OPRM1, PDYN, AVEN, ADRA1A, TMEM242, MYRFL, ING3, PSMC6, VWA1,
EMP3, BCO2, MFSD1, ISLR, ISLR2, NTN4, RBKS, BABAM2, TMEM134, AURKAIP1, SPRY1, PRICKLE3, CYP2F1, ATF7IP, RNF149, CLHC1, LRATD2, ZKSCAN4, GALNT5, CCDC160, MPHOSPH6, RAB13, IRAG1, MRE11, CHRNA5,
MPG, HOXD12, CYLC1, ANO3, LRRC10, BNIPL, GNG11, AICDA, H2AZ2, OR10G6, SMIM40, ROPN1, RAB5C, RETN, OR5M3, OR51F2, ACE2, INCENP, TMPRSS7, TTI2, EXOSC4, TCF7L2, BBS9, ACSL6, SPATA7,
PHF14, COXFA4, CLDN19, AGL, GUCA2B, AGMO, OR6X1, PCNX4, BRSK1, SNRNP48, GMNC, ABCG1, ACBD6, COPS4, OR13A1, ELMOD3, RETSAT, CETN3, GIMAP7, PPY, CDK15, MMP12, GABRE, TIFA, GTF2IRD2B,
ADI1, PTPMT1, MMP13, ZKSCAN8, OR2L8, ASB14, CBX6, PROCR, NDUFS8, C1QTNF2, CD59, SLC2A2, UCHL3, CFAP61, PCYT1B, PDCL2, SLC51B, FAM151B, NUP85, GJC3, RNF11, CFI, TRIM23, TMEM106A, ATP6V1C1,
GYPE, NUDT9, TMEM217B, PTX3, TEK, CD74, BRMS1L, CFAP70, SNAI2, PAPOLA, PGCKA1, MRPL52, PHYHD1, KLK4, PLRG1, ZKSCAN1, CD24, MAT1A, TRIM68, CENPL, DARS2, UNC13C, FGD3, SERPINB8, PKHD1L1,
TAS2R39, POLR3D, OCIAD2, L3MBTL4, EIF3B, UBIAD1, CIROP, NPY, GARIN1A, CAPN10, ADAMTSL3, PNMA5, LARS1, CFAP52, PANK4, PCDHA2, HADH, NRL, LRP11, EPHA3, FER1L5, CMC2, ETV2, SETSIP, OR4Q3,
SCAF1, CSTF2, CFAP251, CYP19A1, SEPSECS, DAD1, TC2N, PRMT9, TP53TG5, PLCB1, RADX, DEFB105B, PPP1R14A, CCT2, TMEM185B, FMN1, NUP160, MROH9, RPS27L, EZR, SHLD2, PRR16, TAC4, SRSF4, CDHR3,
CLDND2, L3MBTL1, TAS2R38, MANBAL, KIF5A, WDFY4, GPR174, ALOX15B, CRISP1, SMIM14, UBE2K, ROS1, TMPRSS13, KLHDC2, VRTN, C3, SLC39A8, RTP1, CNBD1, OPLAH, GPSM2, MS4A7, AREG, TTC14, CKB,
MDN1, ACSM5, TP53RK, ZNF474, NPHP3, KRT6C, PALM3, APEX2, KIFC2, TASOR, PATE3, LY6G6F, ITPA, LHFPL6, CXADR, A3GALT2, MMP27, KRTAP4-1, DDO, TLR7, GALNT18, PPP3R1, GNE, TMED5, EID2B,
SLC7A3, CXCL6, TPD52L3, ACTL9, SLC6A6, SCML2, CEACAM21, KRT85, UGT2A2, FAM133B, ARAF, CTSG, SELE, COL8A1, ABCA8, TBC1D9, NEGR1, DOCK3, NMRK2, DEFB132, UBE2Q2, KDM4C, IWS1, DOP1A, SERPIND1,
LAMTOR4, ZZZ3, TMEM117, WEE2, BRD3, SLC25A5, EXPH5, POU3F4, TRAPPC12, SPHKAP, RPS14, POSTN, MSANTD3, PCDHA3, COQ6, OR8J3, TSPAN33, USP14, KIAA0319, CCDC32, TNS4, OC90, MTHFD1L, AMIGO2, CLEC4M,
CCDC190, OR1Q1, KRTAP4-12, LYRM7, PYCR3, POLDIP2, VMA12, DDX52, U2AF1, MRPL58, FBXO17, LGI1, USHBP1, LMO4, TBC1D32, IMPDH1, GUK1, CLRN1, TENM3, SCAP, DKK4, TSPYL4, CTXN3, GLOD5, EXOC1L,
ZNF747, PIGB, TNR, BPIFA1, BORCS7, GORAB, APBB1IP, WDR36, GRB14, SPIRE2, GABRR2, DBT, GALNTL6, SLC26A7, PAH, SPATA13, LRIG1, EFHC2, KCNK13, NEBL, COQ5, UPF2, MAGOHB, UNC93B1, SPATA17,
ADAP2, OR4D1, RPL23A, SF3A3, OR9G4, SP5, RUNX1, CFH, TRAPPC5, MYBBP1A, MMAA, MRPL46, OR5L1, NMT1, GPR108, SCML4, PPP3R2, MAP3K7, RAB43, MRPS35, PLCZ1, GPX3, PEBP4, AKAP3, PTCHD3,
ZNF622, DNAJB2, FCER2, RTL3, MYBPC1, KCNA10, WDR11, ZMYM3, TBCD, MOSMO, IL17D, DMRT2, ZNF469, METTL2B, ZNF713, AMTN, HEATR9, OR6K2, KCNE1, MIMS2, SLCO1B1, TUSC3, APOC4, RCSD1, KHDC3L,
VSTM2A, VPS35L, PPP1R16A, KIF26A, FKBP9, AAK1, DCLRE1B, EFHD2, NECAB1, MOGAT3, EFEMP2, SBK2, FYRD1, INSL5, IL12B, FBXO40, ATG4B, PGPEP1, MADD, HTR3B, TOR1A, GAPDH, MERTK, BLNK, GLIPR1,
B3GNT3, RAB40B, CRLS1, NOX3, OR1D2, EIF2B2, CAPN6, UBQLNL, CASP8, TAF1D, CXCR5, PLPP6, TMPRSS11E, OR2C1, TSHB, PCSK1N, PRR23B, EDAR, PLP1, CKLF, INF2, SNX19, FRMPD3, CNGA2, GSDMC,
DR1, LAP3, OR4D6, ALG8, CA5A, WASF2, POLR2G, USP35, KCTD21, OPRK1, ATP5MGL, CYP2R1

Gene set: Nkx3-2
NK3 homeobox 2. This gene encodes a member of the NK family of homeobox-containing proteins. The encoded protein may play a role in skeletal development. [provided by RefSeq, Jul 2008] (NCBI Entrez Gene Database, 579)
Link: https://ncbi.nlm.nih.gov/gene/12020
